Organism: Homo sapiens
Source: miEAA, NPInter precursor

microRNAs (3):
- hsa-mir-150
- hsa-mir-24-1
- hsa-mir-6807

microRNA set: KB-1608C10.2
